ZSCAN9 (zinc finger and SCAN domain containing 9)
Homo sapiens, ChEA3, GTEx co-expression library

Content: the 300 genes whose expression follows the factor's most closely across GTEx samples

Co-expressed genes (300):
ZBTB26, SUPT20H, POLG2, PCID2, CCDC66, INTS11, EDRF1, ZNF175, ZSCAN29, ZNF599, ATXN2L, KCTD1, RBM6, SF1, CEP162, TRIM52, DGCR8, MGA, ZNF567, CRAMP1, TBP, CTAGE7P, MDC1, ZNF496, C19orf44,
LMBR1L, PMS1, CEP295, ARHGEF4, INO80E, ZNF384, ANKAR, NEK9, DXO, KANSL3, MUS81, AGAP6, ZNF202, ACIN1, ZNF546, SOX21-AS1, AP4M1, ZSCAN12, THOC1, RAB5A, GFOD3P, RBM12B, AGAP5, WDR73, NDFIP2,
HNRNPA2B1, STK36, MCUR1, POLR1HASP, RAC1, NCOA5, DCAF5, ZNF19, MTA1, SOX21, TRIM68, SRRT, PHF1, TAF5, ZNF607, ZNF385A, WDR33, NFATC2IP, RSBN1L, TRIM39, TRIM28, TSSK3, LENG8, EP400P1, MTNAP1,
CEP131, PAN2, NDUFAF7, BCL11B, THAP6, BRD2, S100PBP, EWSR1, EPHB6, PPWD1, CDAN1, CEP85L, CEP43, TPP2, PNN, SETDB1, TOE1, PILRB, GPATCH2L, TPRG1L, BRD8, CCDC154, TAF4, INTS8, ZNF76,
WDR27, WDR90, CCDC61, SZT2, ENSA, ZNF596, FGFR3, AFG3L1P, SPINDOC, EDC4, RNF114, ZKSCAN7, ZNF100, ZNF555, SPECC1L, CNTRL, AAAS, ZNF879, MTRFR, C5orf63, ZNF709, IGHMBP2, ZCCHC8, NUP42, ZNF594,
DHX16, HAUS5, USPL1, RBM14, ZNF525, MBD1, SETD1A, SETX, AP1S1, RAB6A, C16orf86, ARL8B, HSF1, ZNF473, ZNF140, CLHC1, BEND7, INPP5E, UBTD2, HRAS, ZNF789, RBBP6, ARRDC1-AS1, PPP2R2C, UIMC1,
CATSPER2, IFT74, LRP4, USP44, MIR4453HG, CLK2, ASXL1, TSC2, EHMT1, PCM1, PAXBP1, CMTR1, POGZ, DMTF1, ZKSCAN4, COPS7B, ATG4B, OLFM2, RPP38, INTS3, SNAPC3, RNF139-DT, PARP6, ARF3, TASOR2,
U2AF2, TEKTIP1, CCDC183, GPR143, ZC3H14, PROSER3, CNOT3, ZNF518A, MC1R, ERICH6B, INTS1, ZNF782, TXLNA, DPH7, ZNF767P, MPHOSPH9, ABI1, DDX39B, PIAS4, ZSCAN26, ADNP-AS1, PABPN1, ZNF692, KIAA0586, RAD17,
SPATA20, METTL3, ZNF451, TIAL1, ARHGAP32, KIN, BCL11A, ENTR1, DPF2, CRACDL, YBX1, AGBL3, MTHFSD, BCR, TDRD6, PPP1R35, ZNF783, SASS6, PNISR, USP42, DYRK4, XRRA1, DDX56, STAG3L5P, RBM4,
ESCO1, PPP6R3, SLX4, SERPINB6, ALMS1, SYCE2, LRCH4, C10orf88, HDAC6, SLC39A13, SUGP2, NUP62, ATP6V1H, ZNF677, INCA1, BTBD9, ZNF559, ZNF502, DNHD1, POMT1, MRGBP, ERCC3, DONSON, CCDC117, PPP6R2,
CEP164, SECISBP2, WDR47, RNF216P1, IQCC, RNF216, ZNF829, KCNQ3, PDZD11, BBIP1, ELMOD1, DCP1B, ACD, CSNK1D, PRPF8, GLUD1, EXOSC8, TDRD10, RHOT2, ZC3H18, ZNF671, FAM193A, AKAP8L, MAML1, SNRNP200,
SRSF1, SEC31B, DAZAP1, YWHAZ, RANBP17, CCNL2, UPF1, HDGFL2, PAPOLA, LEMD2, ANKRD10, UBE2J2, ZNF638, RBCK1, TMPO-AS1, MSTO1, CRYGS, CDK13, ZNF764, MAP3K14-AS1, CELSR2, GPR135, ZNF345, TRMT2A, SP9
